# negative regulation of sprouting angiogenesis (GO:1903671)

Organism: Homo sapiens
Source: miEAA, GO Annotations indirect mature

microRNAs (455):
hsa-let-7a-3p, hsa-let-7a-5p, hsa-let-7b-5p, hsa-let-7c-5p, hsa-let-7d-5p, hsa-let-7e-5p, hsa-let-7f-5p, hsa-let-7g-5p, hsa-let-7i-5p, hsa-miR-1-3p, hsa-miR-101-3p, hsa-miR-103a-3p, hsa-miR-106a-5p, hsa-miR-106b-5p, hsa-miR-107, hsa-miR-1199-5p, hsa-miR-1202, hsa-miR-1205, hsa-miR-1207-3p, hsa-miR-1227-3p, hsa-miR-1228-3p, hsa-miR-1236-3p, hsa-miR-124-3p, hsa-miR-1252-3p, hsa-miR-125a-3p,
hsa-miR-125b-5p, hsa-miR-1266-5p, hsa-miR-1285-5p, hsa-miR-129-5p, hsa-miR-1301-3p, hsa-miR-1305, hsa-miR-130b-5p, hsa-miR-132-3p, hsa-miR-1321, hsa-miR-134-3p, hsa-miR-1343-3p, hsa-miR-1343-5p, hsa-miR-147a, hsa-miR-150-5p, hsa-miR-155-5p, hsa-miR-16-1-3p, hsa-miR-17-5p, hsa-miR-182-5p, hsa-miR-1827, hsa-miR-183-3p, hsa-miR-183-5p, hsa-miR-186-5p, hsa-miR-1908-3p, hsa-miR-190a-3p, hsa-miR-1910-3p,
hsa-miR-1915-3p, hsa-miR-193b-3p, hsa-miR-1972, hsa-miR-1976, hsa-miR-198, hsa-miR-199a-3p, hsa-miR-199b-3p, hsa-miR-19a-3p, hsa-miR-19b-3p, hsa-miR-202-3p, hsa-miR-204-3p, hsa-miR-204-5p, hsa-miR-20a-5p, hsa-miR-20b-5p, hsa-miR-21-5p, hsa-miR-211-3p, hsa-miR-211-5p, hsa-miR-2114-3p, hsa-miR-2114-5p, hsa-miR-2116-3p, hsa-miR-2117, hsa-miR-214-5p, hsa-miR-218-5p, hsa-miR-22-3p, hsa-miR-222-5p,
hsa-miR-223-5p, hsa-miR-2278, hsa-miR-23a-5p, hsa-miR-23b-5p, hsa-miR-24-3p, hsa-miR-2467-3p, hsa-miR-2681-5p, hsa-miR-2682-3p, hsa-miR-26a-5p, hsa-miR-27a-3p, hsa-miR-27b-3p, hsa-miR-28-3p, hsa-miR-297, hsa-miR-298, hsa-miR-29a-3p, hsa-miR-302a-3p, hsa-miR-302b-3p, hsa-miR-302c-3p, hsa-miR-302d-3p, hsa-miR-302e, hsa-miR-3065-5p, hsa-miR-30a-3p, hsa-miR-30a-5p, hsa-miR-30b-5p, hsa-miR-30c-5p,
hsa-miR-30d-5p, hsa-miR-30e-5p, hsa-miR-31-3p, hsa-miR-31-5p, hsa-miR-3120-5p, hsa-miR-3121-3p, hsa-miR-3124-3p, hsa-miR-3127-3p, hsa-miR-3129-5p, hsa-miR-3135a, hsa-miR-3140-5p, hsa-miR-3144-3p, hsa-miR-3148, hsa-miR-3149, hsa-miR-3150a-3p, hsa-miR-3153, hsa-miR-3155a, hsa-miR-3155b, hsa-miR-3156-3p, hsa-miR-3160-3p, hsa-miR-3163, hsa-miR-3175, hsa-miR-3188, hsa-miR-3190-3p, hsa-miR-3194-5p,
hsa-miR-320a-3p, hsa-miR-320c, hsa-miR-329-3p, hsa-miR-331-3p, hsa-miR-335-5p, hsa-miR-340-3p, hsa-miR-342-5p, hsa-miR-3529-3p, hsa-miR-3529-5p, hsa-miR-3609, hsa-miR-3612, hsa-miR-3613-3p, hsa-miR-3614-3p, hsa-miR-362-3p, hsa-miR-3620-3p, hsa-miR-3622b-5p, hsa-miR-3646, hsa-miR-3657, hsa-miR-3664-3p, hsa-miR-3664-5p, hsa-miR-3665, hsa-miR-3672, hsa-miR-3675-3p, hsa-miR-3679-3p, hsa-miR-3680-3p,
hsa-miR-3682-5p, hsa-miR-3689d, hsa-miR-371a-5p, hsa-miR-371b-5p, hsa-miR-372-3p, hsa-miR-372-5p, hsa-miR-373-3p, hsa-miR-373-5p, hsa-miR-377-3p, hsa-miR-377-5p, hsa-miR-379-3p, hsa-miR-379-5p, hsa-miR-380-3p, hsa-miR-3916, hsa-miR-3924, hsa-miR-3926, hsa-miR-3927-3p, hsa-miR-3929, hsa-miR-3941, hsa-miR-3972, hsa-miR-410-3p, hsa-miR-411-3p, hsa-miR-412-3p, hsa-miR-423-5p, hsa-miR-4252,
hsa-miR-4257, hsa-miR-4258, hsa-miR-4270, hsa-miR-4276, hsa-miR-4277, hsa-miR-4279, hsa-miR-4282, hsa-miR-4289, hsa-miR-4297, hsa-miR-4301, hsa-miR-4302, hsa-miR-4303, hsa-miR-431-5p, hsa-miR-4418, hsa-miR-4424, hsa-miR-4432, hsa-miR-4433b-3p, hsa-miR-4436b-5p, hsa-miR-4438, hsa-miR-4441, hsa-miR-4450, hsa-miR-4453, hsa-miR-4458, hsa-miR-4478, hsa-miR-4487,
hsa-miR-4495, hsa-miR-4500, hsa-miR-450b-5p, hsa-miR-4518, hsa-miR-451b, hsa-miR-4524a-3p, hsa-miR-4524b-3p, hsa-miR-4528, hsa-miR-4537, hsa-miR-4538, hsa-miR-454-5p, hsa-miR-455-3p, hsa-miR-4637, hsa-miR-4646-5p, hsa-miR-4649-3p, hsa-miR-4651, hsa-miR-4655-5p, hsa-miR-4659a-3p, hsa-miR-4659b-3p, hsa-miR-4664-5p, hsa-miR-4667-5p, hsa-miR-4668-3p, hsa-miR-4668-5p, hsa-miR-4669, hsa-miR-4678,
hsa-miR-4682, hsa-miR-4690-5p, hsa-miR-4691-5p, hsa-miR-4695-5p, hsa-miR-4696, hsa-miR-4698, hsa-miR-4700-5p, hsa-miR-4710, hsa-miR-4711-3p, hsa-miR-4713-5p, hsa-miR-4722-3p, hsa-miR-4722-5p, hsa-miR-4726-3p, hsa-miR-4731-5p, hsa-miR-4739, hsa-miR-4753-3p, hsa-miR-4755-3p, hsa-miR-4755-5p, hsa-miR-4756-5p, hsa-miR-4768-3p, hsa-miR-4768-5p, hsa-miR-4774-3p, hsa-miR-4786-5p, hsa-miR-4789-3p, hsa-miR-4793-3p,
hsa-miR-4797-5p, hsa-miR-484, hsa-miR-485-5p, hsa-miR-487b-3p, hsa-miR-491-5p, hsa-miR-495-3p, hsa-miR-495-5p, hsa-miR-498-5p, hsa-miR-5001-3p, hsa-miR-5003-5p, hsa-miR-5006-3p, hsa-miR-5007-5p, hsa-miR-500a-5p, hsa-miR-5011-5p, hsa-miR-5047, hsa-miR-507, hsa-miR-508-5p, hsa-miR-5089-5p, hsa-miR-509-3-5p, hsa-miR-509-5p, hsa-miR-511-3p, hsa-miR-512-3p, hsa-miR-5186, hsa-miR-5193, hsa-miR-519d-3p,
hsa-miR-520a-3p, hsa-miR-520b-3p, hsa-miR-520c-3p, hsa-miR-520d-3p, hsa-miR-520e-3p, hsa-miR-520f-5p, hsa-miR-520g-3p, hsa-miR-520h, hsa-miR-526b-3p, hsa-miR-532-3p, hsa-miR-542-3p, hsa-miR-548aa, hsa-miR-548ah-5p, hsa-miR-548ap-3p, hsa-miR-548as-3p, hsa-miR-548at-3p, hsa-miR-548ay-3p, hsa-miR-548az-5p, hsa-miR-548c-3p, hsa-miR-548m, hsa-miR-548n, hsa-miR-548s, hsa-miR-548t-3p, hsa-miR-548t-5p, hsa-miR-550b-2-5p,
hsa-miR-552-3p, hsa-miR-557, hsa-miR-558, hsa-miR-5581-5p, hsa-miR-5589-5p, hsa-miR-5591-3p, hsa-miR-567, hsa-miR-5680, hsa-miR-5681b, hsa-miR-5688, hsa-miR-593-3p, hsa-miR-603, hsa-miR-6077, hsa-miR-608, hsa-miR-6086, hsa-miR-6134, hsa-miR-615-3p, hsa-miR-616-5p, hsa-miR-619-3p, hsa-miR-619-5p, hsa-miR-623, hsa-miR-648, hsa-miR-6499-3p, hsa-miR-650, hsa-miR-6501-3p,
hsa-miR-6504-3p, hsa-miR-6506-5p, hsa-miR-6507-3p, hsa-miR-6509-3p, hsa-miR-6511a-5p, hsa-miR-6512-3p, hsa-miR-6515-3p, hsa-miR-6516-5p, hsa-miR-657, hsa-miR-660-3p, hsa-miR-665, hsa-miR-6715a-3p, hsa-miR-6715b-3p, hsa-miR-6720-5p, hsa-miR-6727-3p, hsa-miR-6733-3p, hsa-miR-6733-5p, hsa-miR-6734-3p, hsa-miR-6737-5p, hsa-miR-6739-5p, hsa-miR-6742-3p, hsa-miR-6742-5p, hsa-miR-6746-5p, hsa-miR-6747-3p, hsa-miR-6747-5p,
hsa-miR-6749-3p, hsa-miR-675-3p, hsa-miR-6751-3p, hsa-miR-6754-3p, hsa-miR-6754-5p, hsa-miR-6756-3p, hsa-miR-6756-5p, hsa-miR-6763-5p, hsa-miR-6764-5p, hsa-miR-6766-5p, hsa-miR-6771-3p, hsa-miR-6771-5p, hsa-miR-6777-5p, hsa-miR-6778-3p, hsa-miR-6780a-3p, hsa-miR-6781-3p, hsa-miR-6783-3p, hsa-miR-6784-5p, hsa-miR-6787-3p, hsa-miR-6791-3p, hsa-miR-6792-3p, hsa-miR-6799-5p, hsa-miR-6800-3p, hsa-miR-6802-3p, hsa-miR-6807-5p,
hsa-miR-6808-5p, hsa-miR-6809-3p, hsa-miR-6812-3p, hsa-miR-6812-5p, hsa-miR-6817-3p, hsa-miR-6818-3p, hsa-miR-6818-5p, hsa-miR-6819-3p, hsa-miR-6819-5p, hsa-miR-6820-5p, hsa-miR-6823-3p, hsa-miR-6825-5p, hsa-miR-6827-3p, hsa-miR-6829-3p, hsa-miR-6830-5p, hsa-miR-6831-5p, hsa-miR-6832-3p, hsa-miR-6833-3p, hsa-miR-6833-5p, hsa-miR-6836-3p, hsa-miR-6840-3p, hsa-miR-6840-5p, hsa-miR-6844, hsa-miR-6845-3p, hsa-miR-6849-3p,
hsa-miR-6851-5p, hsa-miR-6852-5p, hsa-miR-6857-5p, hsa-miR-6864-3p, hsa-miR-6865-3p, hsa-miR-6869-3p, hsa-miR-6870-3p, hsa-miR-6873-3p, hsa-miR-6875-3p, hsa-miR-6877-3p, hsa-miR-6881-3p, hsa-miR-6882-5p, hsa-miR-6884-5p, hsa-miR-6888-3p, hsa-miR-6889-5p, hsa-miR-6893-5p, hsa-miR-6894-5p, hsa-miR-6895-3p, hsa-miR-7-1-3p, hsa-miR-7-2-3p, hsa-miR-7-5p, hsa-miR-7110-3p, hsa-miR-7111-3p, hsa-miR-7114-5p, hsa-miR-7151-3p,
hsa-miR-7156-3p, hsa-miR-7160-5p, hsa-miR-744-5p, hsa-miR-766-3p, hsa-miR-766-5p, hsa-miR-769-5p, hsa-miR-7703, hsa-miR-7851-3p, hsa-miR-7855-5p, hsa-miR-8055, hsa-miR-8063, hsa-miR-8074, hsa-miR-8077, hsa-miR-8084, hsa-miR-8089, hsa-miR-8485, hsa-miR-875-5p, hsa-miR-877-3p, hsa-miR-92a-1-5p, hsa-miR-92a-2-5p, hsa-miR-92a-3p, hsa-miR-93-5p, hsa-miR-936, hsa-miR-939-3p, hsa-miR-939-5p,
hsa-miR-940, hsa-miR-942-3p, hsa-miR-942-5p, hsa-miR-98-5p, hsa-miR-99a-5p
